# TTC36

Organism: Homo sapiens
Source: miEAA, NPInter mature

microRNAs (12):
- hsa-miR-203a-3p
- hsa-miR-515-3p
- hsa-miR-573
- hsa-miR-22-3p
- hsa-miR-3145-3p
- hsa-miR-942-5p
- hsa-miR-516a-3p
- hsa-miR-1539
- hsa-miR-519e-3p
- hsa-miR-647
- hsa-miR-516b-3p
- hsa-miR-296-3p
